Organism: Drosophila melanogaster
Source: Gene Ontology annotations
Aspect: biological process
Evidence codes: IDA direct assay; IMP mutant phenotype

Genes annotated directly (2):
- e (ebony): involved in, IDA PMID:12900414
- speck (speck): involved in, IMP PMID:32955431

GO term: dopamine catabolic process
The chemical reactions and pathways resulting in the breakdown of dopamine, a catecholamine neurotransmitter and a metabolic precursor of noradrenaline and adrenaline.
Identifier: GO:0042420
Synonyms: dopamine breakdown; dopamine catabolism; dopamine degradation
Parent terms: is a dopamine metabolic process; is a catecholamine catabolic process
